Organism: Homo sapiens
Source: miEAA, miRBase Seed family mature

microRNAs (1):
hsa-miR-6793-3p

microRNA set: CCCCAAC
